Organism: Schizosaccharomyces pombe
Source: PomBase single-locus phenotype annotations

Genes whose perturbation gives this phenotype (1):
- rmt1 (protein arginine N-methyltransferase Rmt1): rmt1delta (deletion, Western blot assay) PMID:17213188

Phenotype: abolished asymmetric protein arginine dimethylation during vegetative growth
A cellular process phenotype observed in the vegetative growth phase of the life cycle in which the methylation of peptidyl-arginine to form peptidyl-N(omega),N(omega)-dimethyl-L-arginine in one or more specific proteins, or of specific protein sites, does not occur.
Identifier: FYPO:0006123
Synonyms: abolished peptidyl-arginine methylation, to asymmetrical-dimethyl arginine, during vegetative growth; asymmetric protein arginine dimethylation abolished during vegetative growth; asymmetric protein arginine dimethylation absent during vegetative growth
Parent terms: is a abolished protein modification during vegetative growth; is a abnormal protein methylation during vegetative growth
